GO term: histone deacetylase complex
Species: Aspergillus nidulans FGSC A4
Database: Gene Ontology annotations
Description: A protein complex that possesses histone deacetylase activity.
Identifier: GO:0000118
Synonyms: HDAC complex
Parent terms: is a nuclear protein-containing complex; is a catalytic complex; part of nucleoplasm
Child terms with annotated genes: Swr1 complex (10); NuRD complex (2); Set3 complex (3); Rpd3L-Expanded complex (6); Sin3-type complex (11); HDA1 complex (2)
Aspect: cellular component
Evidence codes: IBA biological aspect of ancestor

Genes annotated directly (1):
- hdaA (histone deacetylase HDA1): part of, IBA

Further genes annotated to more specific terms (27):
acnA, ANIA_00430, ANIA_01375, ANIA_01453, ANIA_01546, ANIA_02095, ANIA_03178, ANIA_03693, ANIA_03834, ANIA_04694, ANIA_05099, ANIA_05570, ANIA_07300, ANIA_07475, ANIA_08076, ANIA_08187, ANIA_08208, ANIA_10089, arp6, eaf3, hosA, rpdA, rvb1, rvb2, swc4,
swr1, yaf9
